Gene set: SB220025
Species: Homo sapiens
Database: Harmonizome dataset DGIdb Drug Targets 2026
Description: Am member of the class of imidazoles carrying piperidin-4-yl, 4-fluophenyl and 2-aminopyrimidin-4-yl substituents at posiitons 1, 4 and 5 respectively. (Chemical Entities of Biological Interest Ontology, CHEBI_82713)
Link: https://dgidb.org/results?searchType=drug&searchTerms=SB220025
Set type: drug
Association: protein-drug associations by data aggregation and curation
Measurement: association by data aggregation

Genes (31):
- CSNK1G2 (casein kinase 1 gamma 2)
- DYRK3 (dual specificity tyrosine phosphorylation regulated kinase 3)
- SGK2 (serum/glucocorticoid regulated kinase 2)
- MELK (maternal embryonic leucine zipper kinase)
- CSNK1A1 (casein kinase 1 alpha 1)
- CSNK2A1 (casein kinase 2 alpha 1)
- PRKACA (protein kinase cAMP-activated catalytic subunit alpha)
- IRAK1 (interleukin 1 receptor associated kinase 1)
- CSNK1D (casein kinase 1 delta)
- PRKCG (protein kinase C gamma)
- STK3 (serine/threonine kinase 3)
- MINK1 (misshapen like kinase 1)
- LIMK1 (LIM domain kinase 1)
- GSK3A (glycogen synthase kinase 3 alpha)
- CLK2 (CDC like kinase 2)
- MAP4K5 (mitogen-activated protein kinase kinase kinase kinase 5)
- PRKD2 (protein kinase D2)
- PRKD3 (protein kinase D3)
- MAPK9 (mitogen-activated protein kinase 9)
- MAP4K4 (mitogen-activated protein kinase kinase kinase kinase 4)
- LYN (LYN proto-oncogene, Src family tyrosine kinase)
- PIM1 (Pim-1 proto-oncogene, serine/threonine kinase)
- CLK4 (CDC like kinase 4)
- ERBB4 (erb-b2 receptor tyrosine kinase 4)
- LCK (LCK proto-oncogene, Src family tyrosine kinase)
- RET (ret proto-oncogene)
- MAPK14 (mitogen-activated protein kinase 14)
- FLT4 (fms related receptor tyrosine kinase 4)
- MAPK1 (mitogen-activated protein kinase 1)
- KDR (kinase insert domain receptor)
- YES1 (YES proto-oncogene 1, Src family tyrosine kinase)
